# TC-E 5005

Organism: Homo sapiens
Source: Probes & Drugs

Targets (9):
- PDE7B (phosphodiesterase 7B): biochemical pActivity 5.51
- PDE4D (phosphodiesterase 4D): cellular pActivity 5.26
- PDE11A (phosphodiesterase 11A): biochemical pActivity 6.14
- PDE2A (phosphodiesterase 2A): biochemical pActivity 6.57; cellular pActivity 6.62
- PDE4A (phosphodiesterase 4A): biochemical pActivity 5.3
- PDE5A (phosphodiesterase 5A): biochemical pActivity 6.04
- PDE10A (phosphodiesterase 10A): inhibitor; biochemical pActivity 8.14; cellular pActivity 8.14
- PDE7A (phosphodiesterase 7A): biochemical pActivity 5.48
- PDE3A (phosphodiesterase 3A): biochemical pActivity 5.25
